Pathway: The Oncogenic Action of L-2-Hydroxyglutarate in Hydroxyglutaric aciduria
Species: Homo sapiens
Database: PathWhiz, Enrichment Map gene sets
Identifier: PW002451

Genes (26):
GLUD1, SDHB, GLS2, PDHB, IDH2, SUCLG2, SDHD, DLD, ACO2, IDH3A, IDH3G, L2HGDH, ACO1, DHTKD1, MPC1, SDHA, IDH3B, DLST, IDH1, SDHC, CS, PDHA1, SUCLG1, PC, DLAT,
FH
